Organism: Homo sapiens
Source: Enrichr library DepMap WG CRISPR Screens Broad CellLines 2019
Set type: genes whose CRISPR knockout reduces the fitness of a cancer cell line
Resource: https://depmap.org/

Genes (405):
GET4, RHPN1, SYNPO2L, PDCL, TRIP12, GABPB2, CCDC107, TRMT10C, RAB18, PAICS, H4C12, TRIT1, AMD1, C19orf25, NPIPB6, B4GALT7, RER1, RELA, PALB2, DCAF6, TAF1A, AGAP2, EMC2, BRD2, ACSL3,
BET1, ATP5MG, BCAN, SLC39A10, ACTG1, PITRM1, COX10, EXT1, ICMT, MCRS1, UCHL5, GTF2H2, NEDD4L, TMEM240, YTHDF2, GPATCH1, MBNL1, TIPRL, TMEM82, ABCG1, NDUFS1, NDUFB9, MRPL48, TXNDC17, STN1,
CLK2, HJV, PBRM1, PGM3, GART, UQCC2, TRIM46, WDR83, USP6, PRKAR1A, ANP32E, NDUFS3, RSAD1, DERL2, KXD1, PKD1, SPDYE1, PDK2, FGFR1, DDX28, COG5, DDN, ALG8, FGD5, NCOA4,
TPMT, B3GAT3, ARHGAP11B, CTU1, KDM1B, NISCH, TM9SF3, KMT2A, COX19, PPP2R2A, DARS2, TWF1, ATP5PF, SLX9, SPTSSA, STIM1, KRAS, GFPT1, ANKRD52, EXT2, ARID2, DAXX, MRPL23, LIG1, LCMT1,
ARID1B, B4GALT3, TBL1XR1, UPF3A, ATP5PB, HSD11B2, NAGLU, UGP2, FPGS, MTHFD1, FCGR1BP, ACLY, AHCYL1, CTDNEP1, KMT2D, SLC39A9, TM9SF2, PLCG1, POLR1G, DNAJC13, ATP5F1A, HAX1, PUS7, SLC25A19, SERINC4,
IRS2, H2BC15, ZNHIT1, GATAD2A, TRAPPC13, TEPSIN, SLC2A1, UBE4B, MRPL24, COQ7, VPS52, CHTOP, FOSL1, ATP5MC1, YPEL1, CCP110, KRTCAP2, LCE1E, MRPL51, RAB1B, ECT2L, EMC6, RNH1, RPS10, CD1D,
ZZZ3, NGRN, OST4, CAMLG, MT2A, COX6A1, RNASEH2A, NMNAT1, MRM2, PAQR6, RAD54L2, FLII, PTTG1, TEFM, USE1, IKBKB, STT3B, COPS9, CCDC12, H2BC10, GOLGA6D, COX6B1, WWTR1, MRPL46, CD83,
GTF3C3, COA6, USH1G, YJEFN3, CHUK, TMED10, CDC42SE1, BACC1, POLG, UMPS, DHX29, ODR4, CD2BP2, SMARCA5, PCED1B, BLM, ADSS2, LINC02875, PTCD1, PFAS, PTMA, OXSM, TBC1D28, UQCR10, INO80B,
DHRS7B, GNPNAT1, KIF20A, H2AC18, SLC7A1, UAP1, TIMM17A, POLE4, ATP6V0D1, CS, NPIPB5, SLC10A7, TAF6L, NARS2, BPTF, CCDC51, GLRX3, ZNF696, AP1G2, COA5, SUDS3, OR2A1, SCO2, CKAP2, CMTR2,
ZC3H10, ATP5PO, C1orf74, JUN, ARHGAP29, SETD5, ATP2C1, GANAB, PHF13, BEND3, KDSR, CHRND, NGDN, SLX1A, HK2, EIPR1, PEF1, RPUSD3, CCDC137, PARN, H2AC14, SLC35C1, NUP50, UGDH, ATPAF2,
USP19, HAPLN2, GALE, CIT, KCNJ4, RBM18, SCO1, PFDN4, ASH2L, GATC, AAR2, DTHD1, CHCHD3, OGDH, UXS1, DLST, MTRFR, ATIC, RBIS, GOLGA6L10, LIN54, OPA1, LIN52, CHRNG, CAD,
NBPF15, C12orf56, PSAT1, TRNAU1AP, IDH3A, METTL23, PITPNM1, IPPK, ACD, RPUSD4, SMUG1, PRAMEF5, NPIPA5, ARMC6, RFK, EIF4EBP1, GOLGA6L6, VPS54, RAC3, COX16, APC, CARS2, MAP3K7, IRF2BP2, MEX3A,
SEPHS1, B3GALT6, EFR3A, PTDSS1, PAPOLA, MRPL47, COQ5, CCDC43, SLC4A7, PTAR1, SLC3A2, CENPP, SP2, ASF1B, NUP42, COG6, FECH, PDE12, RAB10, DEXI, DSCC1, UTP6, NDUFAF7, FCHO2, CBLN1,
KCTD10, CCDC144A, GPI, CDS2, IPO5, EAF1, RANBP1, TXN2, H4C15, TRMT61A, MAST3, RNF115, TYMS, COG7, KHDRBS1, COX11, MEN1, RBM34, MED31, OR1E2, BOLA2, SSB, RBM5, GLCE, MARCHF9,
TSPAN33, CDH2, NDST1, KIF22, KCNA10, DCPS, RBX1, EP300, NSUN4, PRUNE1, H2BC18, TEAD4, TIGD1, XYLT2, CHTF18, YPEL3, SLC35B2, KNTC1, PRPF39, DNAJC19, PLEKHN1, HERC2, NDUFS8, MRPS28, TMED9,
PIGH, PPME1, NFATC2IP, COX4I1, SGCE, RPIA, TRMT6, TNPO1, POLE3, BTBD9, KRT17, DENND4B, POLQ, NRDC, MTRNR2L1, E2F3, BRD7, NCDN, NDUFAF1, H2BC21, MRPS30, CA5A, NDST2, CCNL2, NXT1,
ZC3H11A, TRAPPC2L, MINDY1, LMNA, GON4L

Gene set: JMSU-1
